Organism: Mus musculus
Source: miEAA, miRTarBase mature

microRNAs (3):
- mmu-miR-124-3p
- mmu-miR-30e-5p
- mmu-miR-19b-3p

microRNA set: Myh9
